protein binding (part 40 of 61)
Homo sapiens, Gene Ontology annotations

Binding to a protein.

Identifier: GO:0005515
Synonyms: protein amino acid binding
Parent terms: is a binding
Child terms with annotated genes: SNARE binding (98); opsonin binding (21); complement binding (25); farnesylated protein binding (1); G-protein alpha-subunit binding (31); fibronectin binding (29); p53 binding (71); opsin binding (5); dystroglycan binding (12); signaling receptor binding (1356); calmodulin binding (123); lamin binding (17); profilin binding (12); beta-catenin binding (105); cytoskeletal protein binding (962); transcription factor binding (592); Wnt-protein binding (31); growth factor binding (128); enzyme binding (2112); protein domain specific binding (603); cytokine binding (142); clathrin binding (47); cyclin binding (32); hemoglobin binding (9); GTP-dependent protein binding (24); beta-2-microglobulin binding (11); kininogen binding (2); heat shock protein binding (133); translation initiation factor binding (33); G-protein beta-subunit binding (24); G-protein gamma-subunit binding (2); haptoglobin binding (2); ubiquitin-like protein binding (112); copper-dependent protein binding (2); GTPase activating protein binding (12); apolipoprotein binding (18); very-low-density lipoprotein particle binding (5); inhibin binding (4); nodal binding (6); co-receptor binding (13); histone binding (172); identical protein binding (2226); X11-like protein binding (1); ATP-dependent protein binding (7); SMC family protein binding (1); laminin binding (25); proteoglycan binding (40); angiostatin binding (4); phosphatidylinositol 3-kinase binding (27); insulin binding (5); insulin receptor substrate binding (13); transmembrane transporter binding (148); S100 protein binding (14); alpha-catenin binding (11); gamma-catenin binding (12); dynein light chain binding (9); dynein heavy chain binding (14); dynein intermediate chain binding (37); TRAIL binding (5); SMAD binding (79)
Aspect: molecular function
Further genes annotated only to more specific terms: 1014
Evidence codes: IDA direct assay; IMP mutant phenotype; IPI physical interaction; ISS sequence or structural similarity; TAS traceable author statement

Genes annotated directly, continued:
- NGDN: enables, IPI with AATF (occurs in nucleus) PMID:25416956; IPI with AATF (occurs in nucleus) PMID:30021884; IPI with UniProtKB:A0A142I5B9 PMID:30177828; IPI with MFAP1 PMID:32296183; 4 more
- SAXO2: enables, IPI with FHL2 PMID:32296183; IPI with FBXO17 PMID:32296183
- ZMPSTE24: enables, IPI with LMNA PMID:23539603; IPI with UniProtKB:P06821 PMID:28169297; IPI with UniProtKB:O15263 PMID:28514442; IPI with UniProtKB:O15263 PMID:33961781
- CIMIP1: enables, IPI with CASK PMID:32296183; IPI with OIP5 PMID:32296183; IPI with KLHL2 PMID:32296183; IPI with CACNB3 PMID:32296183; 18 more
- PPP3CA-DT: enables, IPI with SRSF3 PMID:32440474
- SRRM1: enables, IPI with SRPK2 PMID:23602568; IPI with CLK2 PMID:25416956; IPI with CLK2 PMID:26871637; IPI with SRRM4 PMID:32296183; 2 more
- GUCY2D: enables, IPI with RD3 PMID:21078983; IPI with UniProtKB:Q3TPE9 PMID:21124868
- VSTM2L: enables, IPI with ATXN1 PMID:16713569; IPI with UniProtKB:Q8IVG9 PMID:21393573; IPI with CCM2 PMID:25814554; IPI with ATXN1 PMID:32814053
- STARD4: enables, IPI with SYP PMID:32296183; IPI with ARL6IP1 PMID:32296183; IPI with AGTRAP PMID:32296183; IPI with GDAP1 PMID:32296183; 2 more
- JPT1: enables, IPI with OTX2 PMID:32296183; IPI with HIP1 PMID:32814053; IPI with CCK PMID:32814053; IPI with LAMP2 PMID:32814053; 3 more
- APOH: enables, IPI with PLG PMID:16480936; IPI with PF4 PMID:19805618; IPI with LDLR PMID:20223219; IPI with UniProtKB:Q924X6 PMID:20223219; 4 more
- ZNF543: enables, IPI with KRTAP10-7 PMID:25416956; IPI with MCC PMID:32296183; IPI with KRTAP10-6 PMID:32296183
- DDAH2: enables, IPI with TRIP13 PMID:16189514; IPI with TRIP13 PMID:19060904; IPI with UniProtKB:P0C6X7-PRO_0000037314 PMID:22046132; IPI with PRKAB2 PMID:32296183; 6 more
- FCHSD2: enables, IPI with UniProtKB:Q62915 PMID:14627983; IPI with MAGI1 PMID:14627983; IPI with VCP PMID:18654987; IPI with MTUS2 PMID:21516116; 60 more
- CNTRL (centriolin): enables, IPI with HOOK2 PMID:17140400
- MYO3B: enables, IPI with HSP90AB1 PMID:22939624; IPI with HSP90AB1 PMID:32707033
- SLC39A7: enables, IPI with CSNK2A1 (occurs in endoplasmic reticulum) PMID:22317921; IPI with SPRY3 PMID:32296183; IPI with SLC34A2 PMID:32296183; IPI with GJA8 PMID:32296183; 23 more
- ZNF710: enables, IPI with SUOX PMID:32296183; IPI with DYNLL1 PMID:32296183; IPI with POGZ PMID:32296183; IPI with DYNLL1 PMID:35271311
- ETV1: enables, IPI with COP1 PMID:21572435; IPI with PRKDC PMID:21575865; IPI with NFE2L2 PMID:32911434; IPI with COP1 PMID:33961781; 1 more
- CHD3: enables, IPI with SERBP1 PMID:12505151; IPI with PRPF40A PMID:15383276; IPI with HTT PMID:15383276; IPI with SUMO2 PMID:15383276; 14 more
- PHGDH: enables, IPI with EPN1 PMID:25036637; IPI with EPN1 PMID:33961781; IPI with EPN1 PMID:35271311
- CILK1: enables, IPI with HSP90AB1 PMID:22939624; IPI with SMYD2 PMID:27173435; IPI with HSP90AB1 PMID:32707033; IPI with FKBP5 PMID:32707033; 2 more
- SOCS7: enables, IPI with SEPTIN6 PMID:17803907; IPI with ABI1 PMID:20598684; IPI with CYSRT1 PMID:32296183; IPI with NCK2 PMID:32296183; 13 more
- POLE3: enables, IPI with POLE4 PMID:10801849; IPI with DR1 PMID:16189514; IPI with DRAP1 PMID:16189514; IPI with CHRAC1 PMID:21516116; 12 more
- CHP1: enables, IPI with UniProtKB:P63329 PMID:10593895; IPI with SLC9A1 PMID:11350981; IPI with SLC9A1 PMID:15035633; IPI with UniProtKB:A0A142I5B9 PMID:30177828; 6 more
- BLTP1: enables, IPI with CTNNB1 PMID:20195357
- APCS: enables, IPI with MBL2 PMID:21106539; IPI with CERT1 PMID:22396542; IPI with ALX1 PMID:32296183; IPI with APP PMID:32814053
- CES3 (carboxylesterase 3): enables, IPI with GRID2IP PMID:36115835; IPI with MPDZ PMID:36115835; IPI with DLG4 PMID:36115835; IPI with APBA1 PMID:36115835; 17 more
- PRKCH: enables, IPI with OCLN PMID:19114660; IPI with UniProtKB:Q28269 PMID:19114660; IPI with UniProtKB:C0HM02 PMID:34593629
- SLC35H1: enables, IPI with TSNARE1 PMID:32296183; IPI with UniProtKB:A5D903 PMID:32296183; IPI with FFAR2 PMID:32296183; IPI with LAT PMID:32296183; 84 more
- LRRC36: enables, IPI with TEX11 PMID:32296183
- HIP1: enables, IPI with IFT57 PMID:11788820; IPI with HIP1R PMID:11889126; IPI with CLTB PMID:11889126; IPI with HTT PMID:15383276; 83 more
- HTT: enables, IPI with TP53 PMID:10823891; IPI with CREBBP PMID:10823891; IPI with SIN3A PMID:10823891; IPI with UniProtKB:P29994 PMID:12873381; 1025 more
- NARS1: enables, IPI with ATXN1 PMID:16713569; IPI with ATXN1 PMID:32814053
- FASTKD5 (FASTK mitochondrial RNA regulator 5): enables, IPI with KCNH1 PMID:25416956; IPI with SCRIB PMID:30126976; IPI with TRIM27 PMID:32296183; IPI with MID2 PMID:32296183; 1 more
- DEDD2: enables, IPI with CFLAR PMID:11741985
- DGKH: enables, IPI with GRID2IP PMID:36115835; IPI with MPDZ PMID:36115835; IPI with DLG4 PMID:36115835; IPI with TJP1 PMID:36115835; 15 more
- KRT24: enables, IPI with UniProtKB:A2BDD9 PMID:32296183; IPI with ODAD3 PMID:32296183; IPI with HGS PMID:32296183; IPI with SNAPIN PMID:32296183; 27 more
- EMX1: enables, IPI with WDR11 PMID:20887964; IPI with GLI3, WDR11 PMID:29263200; IPI with GLI3 PMID:29263200; IPI with WDR11 PMID:29263200
- LATS1: enables, IPI with ZYX (occurs in spindle) PMID:10831611; IPI with LIMK1 (occurs in cytoplasm; occurs in midbody) PMID:15220930; IPI with YAP1 PMID:18158288; IPI with MOB1B PMID:19739119; 33 more
- SVOP: enables, IPI with GLP1R PMID:23864651; IPI with FXYD6 PMID:32296183
- PLLP: enables, IPI with BCL2L13 PMID:25416956; IPI with MS4A12 PMID:25416956; IPI with CYSRT1 PMID:32296183; IPI with PGRMC2 PMID:32296183; 38 more
- OCIAD2: enables, IPI with STAT3 PMID:29743632; IPI with OCIAD1 PMID:29743632
- PFKFB1: enables, IPI with FBP1 PMID:10222032; IPI with GCK PMID:11522786; IPI with ZNF688 PMID:32296183; IPI with PDE4A PMID:32296183; 10 more
- TAF12: enables, IPI with TAF3 PMID:11438666; IPI with TAF4 PMID:12237304; IPI with TBP (occurs in transcription factor TFIID complex) PMID:17158164; IPI with TBP (occurs in transcription factor TFIID complex) PMID:17268553; 14 more
- MME: enables, IPI with HSPB1 (occurs in plasma membrane) PMID:17342744; IPI with CD9 PMID:23289620; IPI with APP PMID:32814053; IPI with FMR1 PMID:32814053
- C12orf43: enables, IPI with TERF1 PMID:21044950
- CFAP298: enables, IPI with PEX7 PMID:28514442; IPI with ZMYND10 PMID:29601588; IPI with PEX7 PMID:33961781
- SLAMF8: enables, IPI with EMP3 PMID:32296183; IPI with NINJ2 PMID:32296183; IPI with GPD1L PMID:33961781
- IL17RB: enables, IPI with DAZAP2 PMID:22070932; IPI with TRAF3IP2 PMID:24120361; IPI with IL17RA PMID:35863378; IPI with IL25 PMID:35863378
- MAGEB3: enables, IPI with PPP1R7 PMID:28514442; IPI with JPH3 PMID:32814053; IPI with PPP1R7 PMID:33961781
- ZNF441: enables, IPI with TEX48 PMID:32296183; IPI with CYSRT1 PMID:32296183; IPI with SPRY1 PMID:32296183; IPI with PCSK6 PMID:32296183; 3 more
- CHN2: enables, IPI with RAC1 PMID:16628218; IPI with NCK2 PMID:32296183; IPI with NCK1 PMID:32296183; IPI with UniProtKB:Q8N9I8 PMID:32296183; 2 more
- ARHGAP8 (Rho GTPase activating protein 8): enables, IPI with PIN1 PMID:20179103; IPI with PIN1 (occurs in nucleus) PMID:20179103; IPI with UniProtKB:Q63932 (occurs in cytosol) PMID:20179103; IPI with CYGB PMID:32296183; 2 more
- HUS1: enables, IPI with RAD1 PMID:10359610; IPI with RRAD PMID:10359610; IPI with RAD9A PMID:10359610; IPI with HDAC1 PMID:10846170; 16 more
- UBD: enables, IPI with MAD2L1 PMID:10200259; IPI with NUB1 PMID:14757770; IPI with MAD2L1 PMID:16495226; IPI with NUB1 PMID:16707496; 14 more
- DYRK1A: enables, IPI with RANBP9 PMID:14500717; IPI with DCAF7 PMID:14593110; IPI with PHYHIP PMID:15694837; IPI with YWHAB PMID:17229891; 45 more
- DENND2C: enables, IPI with YES1 PMID:32296183; IPI with WFS1 PMID:32814053
- JPH2: enables, IPI with TRPC3 PMID:20095964
- SLC9A6: enables, IPI with RACK1 PMID:18057008; IPI with IFNGR1 PMID:32296183
- SLC35A4: enables, IPI with FRMD3 PMID:32296183; IPI with EBAG9 PMID:32296183; IPI with CYB5R3 PMID:32296183; IPI with COMT PMID:32296183; 20 more
- SCN7A: enables, IPI with SCN3B PMID:35301303
- AMER2: enables, IPI with APC PMID:22128170
- SUPT6H: enables, IPI with UniProtKB:P16749 PMID:10933715; IPI with ERBB2 PMID:16273093; IPI with POLR2A PMID:17234882; IPI with IWS1 PMID:19141475; 1 more
- MED12L: enables, IPI with MAPK9 PMID:32296183; IPI with CKS1B PMID:32296183; IPI with TLE5 PMID:32296183; IPI with TTC23 PMID:32296183; 1 more
- ZNF223: enables, IPI with KRTAP10-7 PMID:25416956; IPI with MDFI PMID:25416956; IPI with ZC4H2 PMID:25416956; IPI with KRTAP10-7 PMID:31515488; 6 more
- ZNF679: enables, IPI with MDFI PMID:16189514; IPI with KRTAP10-5 PMID:25416956; IPI with KRTAP10-6 PMID:32296183; IPI with MDFI PMID:32296183; 1 more
- ZZEF1: enables, IPI with KLF6 PMID:33227311
- FBXO11 (F-box protein 11): enables, IPI with TP53 (occurs in nucleus) PMID:17098746; IPI with SKP1 (occurs in nucleus) PMID:17098746; IPI with SKP1 PMID:20596027; IPI with BCL6 PMID:22113614; 9 more
- MNT: enables, IPI with MAX PMID:25609649; IPI with MAX PMID:27705803; IPI with NCK2 PMID:32296183; IPI with MAX PMID:33961781; 2 more
- H2AC21: enables, IPI with H1-1 (occurs in nucleus) PMID:28514442; IPI with H1-0 (occurs in nucleus) PMID:30021884; IPI with H1-5 (occurs in nucleus) PMID:30021884; IPI with H1-2 (occurs in nucleus) PMID:30021884; 8 more
- IQUB: enables, IPI with TRIM27 PMID:25416956; IPI with TRIM23 PMID:25416956; IPI with MAGEA6 PMID:25416956; IPI with KRTAP12-4 PMID:25416956; 73 more
- INPP5D: enables, IPI with FCGR2B PMID:10382761; IPI with SH3KBP1 PMID:15090612; IPI with CD300A (occurs in mast cell) PMID:16339535; IPI with FCRL3 PMID:19843936; 18 more
- CR1: enables, IPI with PTPN13 PMID:18684861; IPI with FCN3 PMID:23460739; IPI with MBL2 PMID:23460739; IPI with FCN2 PMID:23460739; 1 more
- CHIA: enables, IPI with EGFR PMID:18824549; IPI with COX20 PMID:32296183; IPI with RBBP8NL PMID:32296183; IPI with TBC1D5 PMID:32296183
- TMEM50B: enables, IPI with LEPROT PMID:32296183; IPI with NCR1 PMID:32296183; IPI with LEPROTL1 PMID:32296183; IPI with CLRN1 PMID:32296183; 18 more
- TRIM71: enables, IPI with PABPC1, PUM1, XRN1, PUM2 PMID:23125361
- MTA3: enables, IPI with NACC2 PMID:22926524; IPI with GATA3 PMID:26028330; IPI with EHMT2 PMID:26028330
- DPYD: enables, IPI with LXN PMID:25416956; IPI with GOPC PMID:25416956
- HNRNPA2B1: enables, IPI with HNRNPA2B1 PMID:15703215; IPI with CKAP5 PMID:15703215; IPI with IGF2BP1 PMID:17289661; IPI with DHX9 PMID:18519039; 41 more
- YBX1: enables, IPI with HNRNPD PMID:12674497; IPI with UniProtKB:Q08705 PMID:15229244; IPI with CUL1 PMID:16797541; IPI with FBXO33 PMID:16797541; 29 more
- TAAR1: enables, IPI with RAMP1 (occurs in plasma membrane) PMID:39083597; IPI with RAMP2 (occurs in plasma membrane) PMID:39083597; IPI with RAMP3 (occurs in plasma membrane) PMID:39083597
- ORMDL3 (ORMDL sphingolipid biosynthesis regulator 3): enables, IPI with SPTLC1 PMID:20182505; IPI with GET1 PMID:32296183; IPI with LEPROTL1 PMID:32296183; IPI with KCNK5 PMID:32296183; 24 more
- MTHFD2L: enables, IPI with HDHD3 PMID:28514442; IPI with NTAQ1 PMID:32296183; IPI with HDHD3 PMID:33961781
- AADAC: enables, IPI with APPBP2 PMID:32296183
- PTPN13: enables, IPI with TRIP6 PMID:10826496; IPI with FAS PMID:10918185; IPI with PKN2 PMID:11356191; IPI with RAPGEF6 PMID:12095257; 58 more
- NUBP2: enables, IPI with NUBP1 PMID:18573874; IPI with KRTAP10-7 PMID:25416956; IPI with TNS2 PMID:25416956; IPI with NOTCH2NLA PMID:25416956; 9 more
- RAB2B: enables, IPI with ICA1 PMID:25416956; IPI with GOLGA2 PMID:25416956; IPI with ADAMTSL4 PMID:25416956; IPI with FAM114A1 PMID:25416956; 28 more
- PDSS1: enables, IPI with PDSS2 PMID:16262699
- SAMD4B: enables, IPI with YWHAZ PMID:15161933; IPI with YWHAE PMID:28514442; IPI with YWHAZ PMID:28514442; IPI with CCDC179 PMID:32296183; 8 more
- OCM: enables, IPI with SDCBP PMID:32296183; IPI with UniProtKB:P12532 PMID:32296183
- VAV3: enables, IPI with GRB2 PMID:12577067; IPI with PIK3R1 PMID:16982329; IPI with GRB2 PMID:18654987; IPI with GRB2 PMID:20936779; 7 more
- APEX1: enables, IPI with TXN PMID:11118054; IPI with HNRNPL PMID:11809897; IPI with GZMA PMID:12524539; IPI with RPS3 PMID:15518571; 27 more
- PGM1: enables, IPI with TINF2 PMID:21044950
- FGF2: enables, IPI with FGFR1 PMID:10490103; IPI with FGFR2 PMID:10830168; IPI with FGFR1 PMID:11030354; IPI with API5 PMID:11075807; 17 more
- TRAPPC9: enables, IPI with TRAPPC2, TRAPPC10, TRAPPC11, TRAPPC12 PMID:21525244; IPI with TRAPPC10, TRAPPC11, TRAPPC12, TRAPPC2L PMID:21525244; IPI with UniProtKB:Q9CQP2 PMID:21858081; IPI with RUFY4 PMID:33961781
- NOP56: enables, IPI with NUFIP1 PMID:17636026; IPI with NOP58 PMID:17636026; IPI with RRP9 (occurs in nucleus) PMID:30021884; IPI with SDCBP2 PMID:32296183; 1 more
- MISO1: enables, IPI with TEX44 PMID:32296183; IPI with PHB1 PMID:41398051; IPI with SSBP1 PMID:41398051; IPI with PHB2 PMID:41398051; 1 more
- LPAR6: enables, IPI with EMP1 PMID:32296183; IPI with SEC22A PMID:32296183; IPI with SMIM3 PMID:32296183; IPI with RPRM PMID:32296183
- GRID1: enables, IPI with HBB PMID:28514442; IPI with HBB PMID:33961781
- OR14I1: enables, IPI with KRTAP1-1 PMID:32296183
- TPGS2: enables, IPI with OTP PMID:32296183; IPI with CALR PMID:32814053; IPI with DLST PMID:32814053; IPI with NEK7 PMID:32814053
- DCUN1D3: enables, IPI with CUL3 PMID:19617556; IPI with UBE2M, UBE2F PMID:23201271; IPI with RBX1, CUL1, CUL2, CUL3 PMID:26906416; IPI with CUL1 PMID:27542266; 1 more
- NUP42: enables, IPI with XPO1 PMID:10358091; IPI with XPO1 PMID:22250199; IPI with KRT34 PMID:32296183
- SLC31A1: enables, IPI with ATOX1 PMID:24837030; IPI with ATOX1 PMID:26745413; IPI with CCS PMID:31292775; IPI with CCS, SOD1 PMID:31292775; 1 more
- CHCHD5: enables, IPI with INCA1 PMID:32296183; IPI with HCCS PMID:33961781
- CNPY4: enables, IPI with CHAD PMID:28514442; IPI with AIFM2 PMID:32296183; IPI with CHAD PMID:33961781
- PRM2: enables, IPI with KRTAP10-7 PMID:32296183; IPI with KRTAP17-1 PMID:32296183; IPI with SDCBP2 PMID:32296183
- ATP5MJ: enables, IPI with APOC1 PMID:32296183; IPI with CIDEB PMID:32296183; IPI with MTCH2 PMID:32296183
- ABI1: enables, IPI with ABL1 PMID:11418237; IPI with NCK1 PMID:11418237; IPI with NCKAP1 PMID:11418237; IPI with NCF1 PMID:12681507; 61 more
- HS3ST5: enables, IPI with UniProtKB:Q8IZZ8 PMID:12138164
- NHERF4 (NHERF family PDZ scaffold protein 4): enables, IPI with GUCY2C PMID:11950846; IPI with SLC22A5 PMID:15523054; IPI with POU5F1 PMID:15523054; IPI with SLC22A4 PMID:15523054; 385 more
- MAP1S: enables, IPI with MT-CO1 PMID:12762840; IPI with MT-ND1 PMID:12762840; IPI with CECR2 PMID:12762840; IPI with RASSF1 PMID:12762840; 4 more
- SPAG8: enables, IPI with PITX1 PMID:24722188; IPI with CSTF2 PMID:25416956; IPI with SNRPC PMID:25416956; IPI with UniProtKB:Q5THT1 PMID:25416956; 102 more
- SMG9 (SMG9 nonsense mediated mRNA decay factor): enables, IPI with SMG8 PMID:19417104; IPI with SMG1 PMID:19417104; IPI with SMG8 PMID:20817927; IPI with SMG1 PMID:20817927; 46 more
- CDK4: enables, IPI with CCND2 PMID:11896535; IPI with CCND3 PMID:11896535; IPI with PSMD10 PMID:11900540; IPI with CCND3 PMID:14641107; 163 more
- PHF20: enables, IPI with UniProtKB:P62805 PMID:16415788; IPI with UniProtKB:P68431 PMID:16415788; IPI with KANSL3 PMID:33961781; IPI with KANSL3 PMID:40205054
- GBP2: enables, IPI with UniProtKB:Q9WMX2-PRO_0000037548 PMID:18985028; IPI with GBP1 PMID:21151871; IPI with GBP1 (occurs in vesicle) PMID:21151871; IPI with GBP5 PMID:21151871; 8 more
- TSG101: enables, IPI with HGS PMID:12802020; IPI with UniProtKB:Q99LI8 PMID:12802020; IPI with UniProtKB:Q99LI8 PMID:12900395; IPI with VPS36 PMID:14505570; 119 more
- SNAI1: enables, IPI with BTRC PMID:15448698; IPI with LOXL3 PMID:16096638; IPI with LOXL2 PMID:16096638; IPI with AJUBA PMID:18331720; 52 more
- ARHGAP22: enables, IPI with CACNA1A PMID:21078624; IPI with CCNDBP1 PMID:25416956; IPI with DEF6 PMID:32296183
- USP16: enables, IPI with JPH3 PMID:32814053
- ALDOC (aldolase, fructose-bisphosphate C): enables, IPI with ATP6V1E1 PMID:11399750; IPI with ALDOA PMID:25416956; IPI with LNX1 PMID:25416956; IPI with ALDOA PMID:25910212; 9 more
- NABP2: enables, IPI with ATM PMID:18449195; IPI with INTS3 PMID:19683501; IPI with CDKN1A PMID:21242961; IPI with INTS7 PMID:21659603; 3 more
- BORCS8: enables, IPI with TEX11 PMID:16189514; IPI with TEX11 PMID:25416956; IPI with SNAPIN, BLOC1S1, BLOC1S2, BORCS5 PMID:25898167; IPI with TEX11 PMID:27107012; 4 more
- NDUFB11 (NADH:ubiquinone oxidoreductase subunit B11): enables, IPI with FATE1 PMID:25416956; IPI with BCAP31 PMID:31206022; IPI with GPR42 PMID:32296183; IPI with CLDN7 PMID:32296183; 8 more
- MICOS13: enables, IPI with APOC1 PMID:32296183; IPI with APOC4 PMID:32296183; IPI with TEX44 PMID:32296183; IPI with RHBDD2 PMID:32296183; 4 more
- APH1A: enables, IPI with PSEN1 PMID:12297508; IPI with PSEN2 PMID:12297508; IPI with NCSTN PMID:12297508; IPI with NCSTN PMID:18201567; 28 more
- CFAP68: enables, IPI with HGS PMID:32296183; IPI with FRS3 PMID:32296183; IPI with HR PMID:32296183; IPI with TLX3 PMID:32296183; 30 more
- ATP6V1G3: enables, IPI with OTX2 PMID:32296183
- PPFIBP1: enables, IPI with YWHAZ PMID:15161933; IPI with SFN PMID:15778465; IPI with KANK1 PMID:24120883; IPI with PBX2 PMID:32296183; 7 more
- SPTAN1: enables, IPI with ERCC4 PMID:12571280; IPI with SPTBN1 (occurs in nucleus) PMID:12820899; IPI with EMD PMID:15328537; IPI with EVL PMID:16336193; 8 more
- KLF16: enables, IPI with HDAC7 PMID:32296183
- ENDOV: enables, IPI with PABPC1 PMID:27573237
- FOXP2: enables, IPI with FOXP4 (occurs in nucleus) PMID:19907493; IPI with FOXP1 (occurs in nucleus) PMID:19907493; IPI with CTBP2 PMID:21653829; IPI with CTBP1 PMID:24722188; 26 more
- RGCC: enables, IPI with AKT1 PMID:19162005
- TP53BP1: enables, IPI with TP53 PMID:11877378; IPI with H2AX (occurs in chromatin) PMID:12607005; IPI with TP53 PMID:14985081; IPI with PAXIP1 PMID:15456759; 76 more
- ARNT2: enables, IPI with NPAS4 PMID:24465693; IPI with DTX2 PMID:24722188; IPI with NPAS3 PMID:24722188; IPI with STK16 PMID:32296183; 11 more
- SLC36A1: enables, IPI with UniProtKB:A5PKU2 PMID:32296183; IPI with APP PMID:32814053
- LMTK2: enables, IPI with PPP1R2 PMID:12393858; IPI with CDK5R1 PMID:12832520; IPI with PPP1CC PMID:24366813; IPI with PPP1CC PMID:26496610; 5 more
- KLHL27: enables, IPI with HOOK2 PMID:32296183
- RNF19A: enables, IPI with SOD1 PMID:32814053
- TAP1: enables, IPI with TAPBP (occurs in cytoplasm) PMID:12213826; IPI with TAP2 PMID:12213826; IPI with UniProtKB:Q77CE4 PMID:15793001; IPI with TAP2 (occurs in cytoplasm) PMID:16828748; 31 more
- CMTM7: enables, IPI with UniProtKB:A0A0S2Z4U3 PMID:32296183; IPI with SHISA3 PMID:32296183; IPI with FRMD3 PMID:32296183; IPI with BSCL2 PMID:32296183; 41 more
- COA5: enables, IPI with KRT31 PMID:25416956; IPI with CYSRT1 PMID:32296183; IPI with TCF4 PMID:32296183; IPI with KRTAP1-3 PMID:32296183
- RBP7: enables, IPI with SOCS4 PMID:25814554; IPI with PIK3R3 PMID:25814554; IPI with NCKIPSD PMID:32296183
- NLRP3: enables, IPI with PYCARD (occurs in cytoplasm) PMID:11786556; IPI with PYCARD (occurs in cytoplasm) PMID:15020601; IPI with PYCARD PMID:15030775; IPI with CARD8 PMID:15030775; 30 more
- IL24: enables, IPI with CHEK2 PMID:25640309; IPI with PARP1 PMID:25640309; IPI with RAD51 PMID:25640309; IPI with ATM PMID:25640309
- HBQ1: enables, IPI with HBD PMID:25416956; IPI with RFESD PMID:25416956; IPI with RFESD PMID:31515488; IPI with AHCYL1 PMID:32296183; 10 more
- IGF1: enables, IPI with IGFBP3 PMID:10766744; IPI with IGFBP5 PMID:10766744; IPI with IGFBP4 PMID:15642270; IPI with IGFBP1 PMID:16924115; 11 more
- SRPRA: enables, IPI with SRP54 PMID:33053321
- NUCKS1: enables, IPI with GLP1R PMID:23864651; IPI with UniProtKB:P04608 PMID:25116364
- MAGOHB: enables, IPI with HMG20A PMID:16189514; IPI with AMOTL2 PMID:16189514; IPI with RBM8A PMID:16189514; IPI with TERF2IP PMID:21044950; 79 more
- PER2: enables, IPI with CSNK1E PMID:16790549; IPI with CSNK1E PMID:17218255; IPI with CSNK1D PMID:21179498; IPI with PML PMID:22274616; 14 more
- FIBCD1: enables, IPI with MAL PMID:25416956; IPI with MAL PMID:32296183
- MEIS3: enables, IPI with HGS PMID:32296183; IPI with MBD3 PMID:32296183; IPI with TCL1B PMID:32296183; IPI with ATXN1L PMID:32296183; 17 more
- GNA12: enables, IPI with ARHGEF11 PMID:10026210; IPI with RGS22 (occurs in testis) PMID:18703424
- MSC: enables, IPI with TCF4 PMID:32296183; IPI with PBX2 PMID:32296183; IPI with LNX1 PMID:32296183; IPI with TCF12 PMID:32296183; 1 more
- LONP2: enables, IPI with ACOX1 PMID:18281296; IPI with RSPH9 PMID:27173435; IPI with RSPH9 PMID:28514442; IPI with SYCE1 PMID:32296183; 1 more
- SNX24: enables, IPI with POU2F1 PMID:32296183
- MRTO4: enables, IPI with TERF2IP PMID:21044950; IPI with UniProtKB:P0DW28 PMID:35393574
- LEP: enables, IPI with LEPR PMID:22405007; IPI with HSF2BP PMID:32296183; IPI with LEPR PMID:32822567; IPI with UniProtKB:Q5RKR3 PMID:32822567; 2 more
- GMPPB: enables, IPI with GMPPA PMID:16189514; IPI with UniProtKB:Q86UY0 PMID:25416956; IPI with GMPPA PMID:25416956; IPI with GMPPA PMID:31515488; 6 more
- ACLY: enables, IPI with UBR4 PMID:23932781; IPI with SIRT2 PMID:23932781; IPI with KAT2B PMID:23932781
- HSPA1L (heat shock protein family A (Hsp70) member 1 like): enables, IPI with BAG4 PMID:25036637; IPI with DNAJC7 PMID:25036637; IPI with TRIM38 PMID:32296183; IPI with BAG4 PMID:32296183; 1 more
- SH3BGR: enables, IPI with DCP1B PMID:28514442; IPI with DCP1B PMID:33961781
- STEAP1: enables, IPI with STEAP1B PMID:28514442; IPI with STEAP1B PMID:33961781
- MYCN (MYCN proto-oncogene, bHLH transcription factor): enables, IPI with MAX PMID:10597290; IPI with NMI PMID:10597290; IPI with YAF2 PMID:11593398; IPI with CDKN2A PMID:17289033; 15 more
- NFATC2IP: enables, IPI with DNAL4 PMID:32296183; IPI with CCDC157 PMID:32296183; IPI with C22orf39 PMID:32296183; IPI with NMNAT1 PMID:32296183; 4 more
- TOPORS: enables, IPI with UniProtKB:P03132 PMID:11842245; IPI with SUMO1 PMID:14516784; IPI with UBE2I PMID:14516784; IPI with SIN3A PMID:17803295; 3 more
- P2RY6: enables, IPI with PLSCR1 PMID:25416956; IPI with KRTAP10-7 PMID:25416956; IPI with CSE1L PMID:30833792; IPI with KPNB1 PMID:30833792; 12 more
- PIP5K1C: enables, IPI with IQGAP1 (occurs in cell periphery) PMID:23982733; IPI with LAPTM4B PMID:25588945; IPI with TLN1 PMID:35044719
- MAPK6: enables, IPI with MAPKAPK5 PMID:20936779; IPI with APOA1 PMID:21900206; IPI with MAPKAPK5 PMID:21900206; IPI with EGLN3 PMID:21988832; 14 more
- FAM47E: enables, IPI with PRMT5 (part of protein localization to chromatin) PMID:33376131; IPI with PRMT5 PMID:33376131; IPI with WDR77 PMID:33376131
- GABPB1 (GA binding protein transcription factor subunit beta 1): enables, IPI with HCFC1 PMID:10675337; IPI with TDRD7 PMID:16189514; IPI with MAGEB18 PMID:16189514; IPI with UniProtKB:Q8CGM1 PMID:16412436; 60 more
- LRRC61: enables, IPI with HGS PMID:32296183; IPI with PKN1 PMID:32296183; IPI with EFHC1 PMID:32296183; IPI with C1orf216 PMID:32296183; 10 more
- MOXD1 (monooxygenase DBH like 1): enables, IPI with GLRX3 PMID:25416956; IPI with GPAA1 PMID:28514442; IPI with GLRX3 PMID:29892012; IPI with GLRX3 PMID:32296183; 1 more
- CALU: enables, IPI with THBS1 PMID:18688696; IPI with CFTR PMID:22768251; IPI with UBQLN1 PMID:25416956; IPI with APP PMID:32814053; 1 more
- COPB2 (coat protein complex I subunit beta 2): enables, IPI with NFKB1 PMID:21988832; IPI with NFKB1 PMID:25609649; IPI with UniProtKB:P0DTC2 (occurs in cytosol) PMID:34504087; IPI with NFKB1 PMID:35140242
- ZNF264: enables, IPI with TRIM41 PMID:28514442; IPI with GOLGA6L9 PMID:32296183; IPI with IPO8 PMID:32296183; IPI with MCC PMID:32296183; 12 more
- MEF2B: enables, IPI with CABIN1 PMID:12700764; IPI with CABIN1 PMID:28514442; IPI with HDAC4 PMID:32296183; IPI with TEKT4 PMID:32296183; 1 more
- FAM120AOS: enables, IPI with MDFI PMID:32296183
- NPTX2: enables, IPI with FZD6 PMID:30833544
- DSG2: enables, IPI with PKP2 PMID:11790773; IPI with DSC2 PMID:21220045; IPI with DSC2 PMID:27298358; IPI with UniProtKB:P04501 PMID:29849084; 3 more
- PNOC: enables, IPI with OPRL1 PMID:23597562
- ARMC10: enables, IPI with FAM25A PMID:32296183; IPI with TCEA2 PMID:32296183; IPI with SMARCD1 PMID:32296183; IPI with CAPNS2 PMID:32296183
- NEGR1: enables, IPI with LSAMP PMID:21982860; IPI with NTM PMID:21982860; IPI with NPC2 (occurs in endosome; occurs in late endosome) PMID:27940359; IPI with SYNGAP1 PMID:37207277
- SND1: enables, IPI with G3BP1 PMID:20643132; IPI with PIWIL1 PMID:20937909; IPI with UniProtKB:Q9R0N3 (occurs in type B pancreatic cell) PMID:24882364; IPI with MTDH PMID:24981741; 4 more
- INTS12: enables, IPI with POLR2A PMID:16239144; IPI with GTF2IRD1 PMID:26275350; IPI with INTS1 PMID:28514442; IPI with HAPSTR1 PMID:32296183; 3 more
- PIGM: enables, IPI with STARD7 PMID:28514442; IPI with STARD7 PMID:33961781
- CCM2L (CCM2 like scaffold protein): enables, IPI with PSMB1 PMID:32296183; IPI with CAMK2B PMID:32296183; IPI with PBX4 PMID:32296183; IPI with USE1 PMID:32296183
- CYREN: enables, IPI with XRCC6 PMID:24610814; IPI with XRCC5 PMID:24610814; IPI with XRCC6 PMID:28959974; IPI with XRCC5 PMID:28959974; 2 more
- NPLOC4: enables, IPI with UFD1 PMID:11574150; IPI with UBC PMID:17070805; IPI with VCP PMID:18775313; IPI with UFD1 PMID:18775313; 16 more
- AXIN2: enables, IPI with PPP2CB PMID:10698523; IPI with PLK1 PMID:16815967; IPI with CTNNB1 PMID:17510365; IPI with CTNNB1 PMID:22056988; 46 more
- CRHR1: enables, IPI with CRH PMID:18801728; IPI with CRH PMID:20966082; IPI with UniProtKB:O88382 PMID:26352593; IPI with UniProtKB:Q63622 PMID:26352593; 25 more
- WDR26: enables, IPI with AXIN1 PMID:17510365; IPI with AXIN1 PMID:27098453; IPI with SKI PMID:33961781; IPI with SKI PMID:34819669
- APOC4: enables, IPI with THBD PMID:32296183; IPI with IFI27 PMID:32296183; IPI with GAD2 PMID:32296183; IPI with SYT16 PMID:32296183; 19 more
- SYNPO: enables, IPI with ACTN4 PMID:15841212; IPI with ACTN2 PMID:15841212; IPI with WWC1 PMID:18596123; IPI with ACTN1 (occurs in nucleus) PMID:26496610; 4 more
- PDZD7: enables, IPI with USH1G PMID:19028668; IPI with USH2A PMID:20440071; IPI with ADGRV1 PMID:20440071; IPI with SLC15A5 PMID:36115835; 31 more
- NMNAT1: enables, IPI with PARP1 PMID:11248244; IPI with SIRT1 PMID:19478080; IPI with TDO2 PMID:24722188; IPI with CCNC PMID:25416956; 18 more
- NXF2: enables, IPI with NXT1 PMID:28514442; IPI with NXT2 PMID:32296183; IPI with HEXB PMID:32814053; IPI with NXT1 PMID:33961781; 2 more
- EIF3K: enables, IPI with EIF3L PMID:16189514; IPI with EIF3B (occurs in cytoplasm) PMID:18599441; IPI with EIF3E PMID:18599441; IPI with EIF3L PMID:18599441; 19 more
- DRC7 (dynein regulatory complex subunit 7): enables, IPI with PYCARD PMID:24407287; IPI with MBIP PMID:25416956; IPI with EFHC2 PMID:32296183; IPI with CALR PMID:32814053; 2 more
- REEP6 (receptor accessory protein 6): enables, IPI with FHIP1B PMID:16189514; IPI with SNX15 PMID:21516116; IPI with SNX1 PMID:21988832; IPI with SDCBP PMID:25416956; 68 more
- MT-CO2: enables, IPI with COX20 PMID:23125284; IPI with COX20 PMID:24403053; IPI with SLC11A2 PMID:24448823; IPI with NLGN3 PMID:25464930; 7 more
- MAP4K1: enables, IPI with ABL1 PMID:17474147; IPI with FYN PMID:17474147; IPI with NCK1 PMID:17474147; IPI with PLCG1 PMID:17474147; 15 more
- ISG20L2: enables, IPI with EML1 PMID:16189514; IPI with NCK1 PMID:17474147; IPI with EML1 PMID:19060904
- ZNF711: enables, IPI with PHF8 PMID:20346720; IPI with PHF8 PMID:34356104
- MAP3K7CL: enables, IPI with GPS2 PMID:16189514; IPI with REL PMID:25416956; IPI with KRT31 PMID:25416956; IPI with TAB3 PMID:25416956; 6 more
- PPP2R2B: enables, IPI with PPP2R1A PMID:17274953; IPI with PPP2R1A PMID:19156129; IPI with PDPK1 PMID:21075311; IPI with RPS6KB1 PMID:21075311; 7 more
- DCUN1D1: enables, IPI with DAZAP2 PMID:16189514; IPI with TRIM39 PMID:16189514; IPI with UBE2M PMID:18826954; IPI with RBX1 PMID:18826954; 37 more
- RRM1: enables, IPI with RRM2 PMID:17726094; IPI with RRM2 PMID:21336276; IPI with RRM2 PMID:22632967; IPI with RRM2 PMID:28514442; 2 more
- TENM2: enables, IPI with UniProtKB:O88917-2 PMID:21724987
- HOOK1: enables, IPI with RAB7A, RAB9A, RAB11A PMID:15471887; IPI with CLN3 PMID:15471887; IPI with CDC5L PMID:17043677; IPI with HOOK3 PMID:18799622; 47 more
- SYS1: enables, IPI with SDCBP PMID:32296183; IPI with MGST3 PMID:32296183; IPI with TNFSF14 PMID:32296183; IPI with PVR PMID:32296183; 13 more
- TREML2: enables, IPI with CD276 PMID:18650384
- CRBN: enables, IPI with DDB1 PMID:20223979; IPI with IKZF1 PMID:24292623; IPI with DDB1 PMID:24292623; IPI with RBPMS PMID:25416956; 11 more
- XRCC6: enables, IPI with WRN PMID:10783163; IPI with TERF2 PMID:10984620; IPI with WRN (occurs in nucleus) PMID:11328876; IPI with MSX2 PMID:12145306; 77 more
- RCHY1 (ring finger and CHY zinc finger domain containing 1): enables, IPI with GORAB PMID:15781263; IPI with TP53 (occurs in nucleus) PMID:17568776; IPI with TP53 (occurs in nucleus) PMID:19043414; IPI with UBE2D2 PMID:19043414; 33 more
- DSG4: enables, IPI with JUP PMID:21495994
- YJEFN3: enables, IPI with PSMB8 PMID:32296183
- SAA4: enables, IPI with CIDEB PMID:32296183
- ECD: enables, IPI with TXNIP PMID:23880345; IPI with UniProtKB:P0CE12 PMID:23935490; IPI with PIH1D1 PMID:24656813; IPI with PRPF8 PMID:26711270; 9 more
- CELF5: enables, IPI with RBM47 PMID:32296183; IPI with CYSRT1 PMID:32296183; IPI with NOTCH2NLC PMID:32296183; IPI with KRTAP12-3 PMID:32296183; 16 more
- MALT1: enables, IPI with TRAF6 PMID:15125833; IPI with BIRC3 PMID:16123224; IPI with SQSTM1 PMID:16874300; IPI with BCL10 PMID:17948050; 37 more
- SLC25A48: enables, IPI with KRTAP10-7 PMID:25416956; IPI with TRAF1 PMID:25416956; IPI with PNMA1 PMID:25416956; IPI with UBASH3B PMID:25416956; 10 more
- SLC29A3: enables, IPI with CREB3 PMID:25910212
- ZBTB38: enables, IPI with ZBTB4 PMID:16354688; IPI with CBFA2T3 PMID:23251453; IPI with RBBP6 PMID:24726359; IPI with SIRT1 PMID:28514442; 4 more
- HCN3: enables, IPI with UniProtKB:Q4ACU6-1 PMID:26966193
- NXF1: enables, IPI with DHX9 PMID:10924507; IPI with ALYREF PMID:11546874; IPI with NXT1 PMID:11583626; IPI with SRSF1 PMID:15184380; 96 more
- RAB13: enables, IPI with UniProtKB:Q3TN34 PMID:16525024; IPI with UniProtKB:Q3TN34 PMID:18332111; IPI with UniProtKB:Q3TN34 PMID:20008558; IPI with MICALL1 PMID:21795389; 2 more
- SIAH2: enables, IPI with SH3RF1 PMID:21586138; IPI with USP13 PMID:21659512; IPI with OPRM1 PMID:23840749; IPI with LATS1 PMID:25438054; 5 more
- RPL3: enables, IPI with METTL18 PMID:23349634; IPI with UniProtKB:P19712-PRO_0000038050 PMID:24965446; IPI with UniProtKB:Q77YB1 PMID:25854864; IPI with DHX33 PMID:26100019; 2 more
- PPP1R10: enables, IPI with PPP1CA PMID:15231748; IPI with PPP1CA PMID:28330616; IPI with PPP1CA PMID:28514442; IPI with PPP1CA PMID:33961781
